# autosomal recessive nonsyndromic deafness 103

Organism: Rattus norvegicus
Source: Alliance of Genome Resources disease annotations
Evidence codes: IEA electronic annotation

An autosomal recessive nonsyndromic deafness that has material basis in mutation in the CLIC5 gene on chromosome 6p21.

Associated genes (1):
- Clic5 (CLIC family member 5): implicated via orthology, IEA based on CLIC5 (Hsa)

Identifier: DOID:0110464
Synonyms: autosomal recessive deafness 103; AUTOSOMAL RECESSIVE NONSYNDROMIC HEARING LOSS 103; DEAFNESS, AUTOSOMAL RECESSIVE 103; DFNB103
Parent terms: is a autosomal recessive nonsyndromic deafness
